# phenylalanine 4-monooxygenase activity

Organism: Macaca mulatta
Source: Gene Ontology annotations
Aspect: molecular function
Evidence codes: IBA biological aspect of ancestor; IEA electronic annotation

Catalysis of the reaction: L-phenylalanine + tetrahydrobiopterin + O2 = L-tyrosine + 4-alpha-hydroxytetrahydrobiopterin.

Genes annotated directly (2):
- PAH (phenylalanine hydroxylase): enables, IBA; IEA
- PCBD1 (pterin-4 alpha-carbinolamine dehydratase 1): enables, IEA

Identifier: GO:0004505
Synonyms: phenylalanine hydroxylase activity
Parent terms: is a oxidoreductase activity, acting on paired donors, with incorporation or reduction of molecular oxygen, reduced pteridine as one donor, and incorporation of one atom of oxygen
